Gene list: PMC7069697-aay4697 Table S1.xlsx-3 Down-regulated-Unnamed 5
Species: Homo sapiens
Database: Enrichr library Rummagene signatures
Study: PMC7069697
Set type: gene sets mined from supplementary tables of open-access papers
Resource: https://rummagene.com/

Labelled down (499):
CD44, GPSM2, SNRPG, RSU1, RPL7, SLC26A2, CTNNAL1, ANXA1, CAPRIN1, MYH14, CHERP, RPL30, ATF1, UBE2O, TSNAX, RICTOR, IDH3B, PPP2R1A, VIM, FHIP2A, IL18, REEP3, TRIP10, STIP1, CGAS,
GTPBP10, ZFAND1, EGLN1, DCTN1, CARS1, TNFRSF10C, SPECC1L, ATAD2, ACTN4, MYL6, UBA5, S100A6, MSH6, SNRPGP15, CAP1, NOTCH2, RPL6, MAP4, CSTB, PPHLN1, SHTN1, LAMB1, RRP12, PPFIBP1, KCTD3,
SLC38A2, SCIN, PARP1, GGPS1, FN3K, HEPHL1, NCBP2L, RABGAP1, FAM50A, PRKCA, GTF2H1, DRG1, SETD3, CLIC4, NUSAP1, EZR, CASP4, FLNB, EEF2, HSPA8, SUPT5H, MACF1, AARS1, ARHGEF18, CD63,
ARPC5, TACC1, CDC27, LRRFIP1, LARP1, EEA1, ACTR3, NCBP2, UACA, RALY, ALDH2, ATP2B4, NEDD4, PSMA7, PRPS1, HNRNPUL2, PTGR1, ARL8B, TYMS, CUL2, LUC7L3, SPECC1, SLC25A4, CCDC6, TRAM1,
PURA, INTS1, ACSL4, PC, CASP5, NAP1L4, MYO1C, TAOK3, TRIM16, S100A4, ACSL3, DBR1, RDH11, MORF4L2, ASPH, HMBS, SNX5, MYOF, BRI3BP, EIF2B1, UBLCP1, SLC4A7, LNPEP, RBSN, QKI,
NUP85, SSRP1, FLOT2, NAPA, GPR107, WDR76, LTV1, CIP2A, REXO4, DIDO1, DHTKD1, ACSS2, RMDN3, COG3, TFRC, STOM, FOLR1, EIF5B, DDAH1, CCDC50, PHGDH, TXNRD1, PARN, CDK6, PSIP1,
CEP43, CDK5RAP2, NAA25, PLCL2, PDIA5, KIF11, DHRS7, CKAP5, URB1, MCAM, SLC25A24, TXNRD2, CFDP1, FGF2, LIMA1, RGS10, LACTB2, FTL, EMP2, YTHDC1, DDX50, RCC2, SART3, SLC27A2, TARS1,
PTPN1, CAPZA1, NOC2L, EFHD2, GBF1, TJP2, PSPH, CDK16, LRP1, GPS1, FIP1L1, KIF5B, ETAA1, SDCBP, PPP1R12A, RAD50, FLNA, LMO7, OPTN, AHNAK2, PCYT1A, PACSIN2, MED17, UBE4A, VRK1,
YKT6, PDHX, H1-10, CKB, PRKDC, QPRT, SPCS2, PSMA6, CMPK1, ADAR, SPR, DNMT1, WARS1, MNDA, SLC7A1, NMI, QSOX2, TPM2, INPPL1, ERC1, TPM1, SCAF11, TNFRSF10A, HK1, YWHAZ,
GEMIN5, TNFRSF10B, HARS1, ANXA3, DAGLB, CCT5, FTH1, SLC12A6, EXOSC8, GLS, ANXA5, SQSTM1, NDUFB7, ACAT2, CENPE, UTP6, CORO1C, ASNS, GAPVD1, MYH9, DIS3L, ERLIN2, RBM28, SFN, SLC7A11,
FSCN1, S100A10, TPM3, TGFBR1, AKAP8, LIMCH1, DYNC1H1, UGGT1, MFN2, NPC2, RP2, PFKP, EIF2S2, DST, PMM2, HMGB3, AP1G1, SNX6, ECPAS, ACAA2, SLC2A1, H1-0, LMNB2, TMEM106B, PTPRF,
TOP2A, RPL36A, TPD52, RIMOC1, PYHIN1, PUS7, FRA10AC1, RPF2, PHF14, PI4KA, ARRB2, MRPL11, ALDH1B1, STXBP1, CIAPIN1, UAP1, SMC4, AP2B1, ZWILCH, ACTN1, INF2, HMGB2, POLR1E, CDC42, UTRN,
PFKFB2, EFHD1, EVPL, PDS5A, TAX1BP1, CD55, MFAP1, CEBPZ, PLSCR1, TPM4, FANCD2, CBS, SSB, STMN1, TRIM16L, CAPZB, PARP2, CAVIN1, VCL, FDPS, PLEC, BIRC6, ERCC6, XPOT, NHLRC2,
RXRB, UBA2, PAFAH1B1, PPP1R10, HSPA4, COPB2, AHNAK, ANLN, EGFR, HSP90B1, RPL36AL, EPS15L1, TMEM259, TOR1A, BIN1, LUZP1, PYROXD1, SH2D4A, MIS12, LARP7, TLE5, CCPG1, SPAG9, VAT1, AKR1B1,
PTTG1IP, MICU1, SNRPA, PSAT1, UBTF, RNF14, ABCC4, SF3B2, ADI1, DNAJC2, DEK, VPS28, USP5, PTEN, CAPN2, RRBP1, VIPAS39, AKAP8L, COMMD9, TNFRSF10D, DDX42, RUFY2, THOC7, DHCR7, KTN1,
RHEB, TBC1D2, S100A11, CLIP1, PDLIM7, MALT1, NUF2, PURB, GFPT1, DKC1, LRRFIP2, UCHL3, TRIM44, LGALS1, NUDT12, PAPSS2, SWAP70, HDLBP, CALCOCO2, CDH2, EPS8L2, ABCD3, PICALM, DDB1, MSH2,
GFUS, POR, PFN1, IQGAP1, TCEA1, RAB32, UBASH3B, CAPNS1, GTF2E2, VAPA, ODF2, RCN1, RNF220, SRSF9, OCIAD2, RMND1, DNAJC8, PUS1, PAIP1, TM7SF3, LMNA, EPB41L2, CDA, HSPH1, ATF7IP,
GTPBP4, RAI14, TMEM43, SGPL1, PNP, CT55, OSBP, SF3A3, DNAJB4, RBM26, SH3GLB2, HKDC1, HSPA9, PYM1, AXL, FASTKD4, RNF20, GOLGA4, TOP1, SPTAN1, RRP1, SMYD5, GPRC5A, FITM2, RANBP2,
DPYSL2, RUVBL2, GMDS, KCNN4, SLC38A1, TLE4, BAIAP2L1, ILDR2, COL12A1, SGTB, ENY2, NIFK, CEP55, DSG2, HTATIP2, CCDC88C, EPPK1, PTGES3, PI4KB, ACTB, RPRD1A, HSP90B2P, ATR, CXADR, TMEM97,
EXOSC10, CAD, HUWE1, RUFY1, YARS1, TRMT6, FLOT1, TXLNA, CADM1, MVK, RPL23A, CACYBP, PAWR, NOL10, SRSF4, HSD17B4, SNX15, DDX21, MTAP, PCK2, CSDE1, ACTG1, CAPG, TIMMDC1
